Organism: Homo sapiens
Source: Alliance of Genome Resources disease annotations
Evidence codes: IAGP association of genotype and phenotype; IEA electronic annotation

Associated genes (7):
- CECR2 (CECR2 histone acetyl-lysine reader): implicated via orthology, IEA based on Cecr2 (Mmu)
- EFNA5 (ephrin A5): implicated via orthology, IEA based on Efna5 (Mmu)
- LMO4 (LIM domain only 4): implicated via orthology, IEA based on Lmo4 (Mmu)
- MTRR (5-methyltetrahydrofolate-homocysteine methyltransferase reductase): implicated, IAGP PMID:26045171
- NUAK2 (NUAK family kinase 2): implicated, IAGP
- RPGRIP1L (RPGRIP1 like): implicated, IAGP PMID:17558409
- TRIM36 (tripartite motif containing 36): implicated, IAGP

Further genes annotated to more specific terms (5):
- CEP55 (centrosomal protein 55)
- FLVCR2 (FLVCR choline and putative heme transporter 2)
- SLC7A1 (solute carrier family 7 member 1)
- SLC7A2 (solute carrier family 7 member 2)
- SLC7A3 (solute carrier family 7 member 3)

Disease: anencephaly
A congenital nervous system abnormality characterized by failure of the anterior neuropore to close resulting in partial or complete absence of the cranial vault accompanied by absence of overlying tissues, including the brain and cerebral hemispheres, skull and scalp.
Identifier: DOID:0060668
Synonyms: anencephalia; anencephalias; anencephalus; ANPH; aprosencephalies; Aprosencephaly
Parent terms: is a neural tube defect; is a congenital nervous system abnormality; is a Abnormalities, Severe Teratoid
Child terms with annotated genes: hydranencephaly (5)
